microRNA set: lung lobe morphogenesis (GO:0060463)
Species: Homo sapiens
Database: miEAA, GO Annotations indirect mature

microRNAs (4):
hsa-miR-1-3p, hsa-miR-125b-5p, hsa-miR-186-5p, hsa-miR-19b-1-5p
